Organism: Rattus norvegicus
Source: Reactome, Enrichment Map gene sets
Note: members projected from human orthologs

Genes (5):
Dag1, Mgat5b, Pomgnt1, Pomt1, Pomt2

Pathway: DAG1 core M2 glycosylations
Identifier: R-RNO-8932504.1
